Organism: Homo sapiens
Source: miEAA, miRTarBase mature

microRNAs (111):
- hsa-miR-106a-5p
- hsa-miR-106b-5p
- hsa-miR-1267
- hsa-miR-1285-3p
- hsa-miR-1289
- hsa-miR-129-5p
- hsa-miR-143-3p
- hsa-miR-1468-3p
- hsa-miR-15b-3p
- hsa-miR-17-5p
- hsa-miR-1827
- hsa-miR-20a-5p
- hsa-miR-20b-5p
- hsa-miR-224-3p
- hsa-miR-2681-3p
- hsa-miR-298
- hsa-miR-29a-5p
- hsa-miR-302a-3p
- hsa-miR-302b-3p
- hsa-miR-302c-3p
- hsa-miR-302d-3p
- hsa-miR-302e
- hsa-miR-3163
- hsa-miR-3187-5p
- hsa-miR-3194-3p
- hsa-miR-3198
- hsa-miR-3622a-3p
- hsa-miR-3622b-3p
- hsa-miR-3664-3p
- hsa-miR-367-5p
- hsa-miR-371a-5p
- hsa-miR-371b-5p
- hsa-miR-372-3p
- hsa-miR-372-5p
- hsa-miR-373-3p
- hsa-miR-373-5p
- hsa-miR-3929
- hsa-miR-409-3p
- hsa-miR-4290
- hsa-miR-4294
- hsa-miR-4309
- hsa-miR-431-5p
- hsa-miR-4423-5p
- hsa-miR-4433a-3p
- hsa-miR-4478
- hsa-miR-4534
- hsa-miR-4649-3p
- hsa-miR-4695-5p
- hsa-miR-4698
- hsa-miR-4708-5p
- hsa-miR-4713-5p
- hsa-miR-4722-5p
- hsa-miR-4724-5p
- hsa-miR-4731-5p
- hsa-miR-4735-5p
- hsa-miR-4768-3p
- hsa-miR-4770
- hsa-miR-4781-3p
- hsa-miR-4786-5p
- hsa-miR-485-5p
- hsa-miR-5089-5p
- hsa-miR-510-5p
- hsa-miR-512-3p
- hsa-miR-512-5p
- hsa-miR-5189-5p
- hsa-miR-519d-3p
- hsa-miR-520a-3p
- hsa-miR-520b-3p
- hsa-miR-520c-3p
- hsa-miR-520d-3p
- hsa-miR-520e-3p
- hsa-miR-522-3p
- hsa-miR-526b-3p
- hsa-miR-5571-5p
- hsa-miR-5589-5p
- hsa-miR-5687
- hsa-miR-5691
- hsa-miR-5692a
- hsa-miR-5702
- hsa-miR-590-3p
- hsa-miR-6088
- hsa-miR-612
- hsa-miR-616-5p
- hsa-miR-619-5p
- hsa-miR-629-3p
- hsa-miR-6501-5p
- hsa-miR-6506-5p
- hsa-miR-6511b-5p
- hsa-miR-6514-5p
- hsa-miR-665
- hsa-miR-6716-5p
- hsa-miR-6765-3p
- hsa-miR-6805-3p
- hsa-miR-6808-5p
- hsa-miR-6811-5p
- hsa-miR-6849-3p
- hsa-miR-6860
- hsa-miR-6867-3p
- hsa-miR-6884-5p
- hsa-miR-6893-5p
- hsa-miR-7160-5p
- hsa-miR-744-3p
- hsa-miR-8055
- hsa-miR-8063
- hsa-miR-8082
- hsa-miR-924
- hsa-miR-93-5p
- hsa-miR-935
- hsa-miR-937-5p
- hsa-miR-939-3p
- hsa-miR-940

microRNA set: DCTN6
